hsa-miR-4437
Homo sapiens, Harmonizome dataset TargetScan Predicted Conserved microRNA Targets

Link: http://www.targetscan.org/cgi-bin/targetscan/vert_70/targetscan.cgi?mirg=hsa-miR-4437
Set type: microRNA
Association: target gene-microRNA associations predicted using conserved miRNA seed sequences
Measurement: association by computational motif search

Genes (235):
RNF11, NUAK1, BCAN, PRSS8, ADGRL2, INTS9, PRDM1, MYO18B, ALOXE3, RELB, YWHAH, CNOT6, HSD11B2, ESRP2, TSPAN3, COA3, UBE2D2, SETD5, PTGFRN, ZNF687, MAP1A, COL17A1, HACD3, TYRO3, VPS45,
DMBX1, LENEP, SELENOS, FBXO27, ASPNAT, COL4A6, NR2C1, MCHR1, CABP7, AAK1, KPNA4, IQSEC2, TMEM40, FGF9, CALHM1, MYH10, MAGI1, UPF2, SBK1, SLC25A44, KRT76, WIZ, RIC3, SLC6A9, TGIF2,
ACAN, BAGE2, FAT3, CD244, BAGE3, CMTM3, RNF185, LYSMD1, SAMD10, SEMA4B, ZNF292, MAP3K2, ALPK3, TMEM106A, FGD6, TFDP2, TBC1D25, MFN2, ATPAF1, MAPK8IP1, CD79A, SLC12A5, TADA2B, PCDH10, PTBP2,
SCAMP5, RARG, RTKN2, GJB4, LRRC15, RANBP10, RTN4RL1, KCNH1, C14orf180, DNAJC15, CUL5, SMAGP, ERLIN2, PLXNA4, GRINA, LRRC20, SPATA2, PLK3, DCAF8, RBM23, LPIN2, TMEM239, SYP, BARHL1, MTMR14,
ADCYAP1R1, GARRE1, RAB31, STX1B, VSTM4, AHCYL1, RAB5C, ATXN7L3B, PRKCE, ADISSP, ENPP1, KPNA1, ENTPD6, CDC42EP4, LDB3, LRFN2, SOX7, KIF21B, ABAT, COL26A1, TSPAN15, ONECUT2, POU2F1, PARD6B, MSRB3,
HNRNPA2B1, ARSB, CCDC184, PLA2G2D, SV2B, SEPTIN3, SET, TMEM185A, RUSC2, MTURN, AHDC1, SNX1, MLEC, TMEM178B, GALNT10, CEP85, VTI1A, KPNA6, B4GALNT1, PIK3IP1, ANGEL1, EPHA8, SHISA9, AFF4, RGL2,
LURAP1, OPRL1, MMP15, SDHC, TMPRSS11BNL, IRF1, XPO5, FAM53C, TOMM34, STX5, NID1, DCAF11, RAB5B, HDAC5, LRP1, MTMR3, TCF7, FZD7, CSK, SH3PXD2A, TAL1, UBALD1, EREG, UBTF, UBE2W,
ZBTB40, TGM3, FAM78A, C1RL, MAPKBP1, ANTXR1, KIAA0040, SPCS3, RFT1, VMA21, KIAA1549L, SLC8A1, KLHL15, RNASEH2C, FRAS1, QRICH2, MAFG, GLG1, DIAPH1, PAQR7, SSPN, SP2, RPP25, CTNNBIP1, STAMBP,
KCMF1, TRPC4AP, GIGYF1, RAB3B, ADORA1, CSF1R, PLEKHO2, CNOT6L, FOSB, PAX6, FURIN, NECTIN2, DAAM2, PTPRT, KIAA0930, XPO4, GRIK3, NPTXR, RAB3IP, AREL1, SLC23A2, ATG13, HEYL, RNF8, TEAD1,
SPRY4, IFFO2, BMF, NIPAL3, NDST1, SCRT2, CALU, CUX1, PTCH1, HIC2
